Life stage: 280 min post first-cleavage Ce
Species: Caenorhabditis elegans
Database: WormBase development annotations
Description: The time period encompassing the 280th minute post first cleavage at 20 Centigrade with respect to Sulston's lineage tree.
Identifier: WBls:0000391
Parent terms: is a occurrent; is a C. elegans life stage occurring during gastrulation; part of gastrulating embryo Ce

Genes expressed at this stage: WBPaper00040986 (79):
- unc-130 (Forkhead box protein unc-130)
- ceh-43 (Homeobox domain-containing protein;Homeobox protein ceh-43)
- gadr-1 (pseudo)
- sup-37 (C2H2-type domain-containing protein)
- myrf-2 (Myelin regulatory factor homolog 2, N-terminal)
- rbm-26 (C3H1-type domain-containing protein;RRM domain-containing protein)
- nhr-2 (Nuclear hormone receptor family member nhr-2)
- tlp-1 (Zinc finger protein tlp-1)
- pal-1 (Homeobox protein pal-1)
- dpl-1 (Transcription factor dpl-1)
- dpy-31 (Zinc metalloproteinase dpy-31)
- F16B12.6 (DUF7747 domain-containing protein)
- lin-39 (Homeobox protein lin-39)
- saeg-2 (Suppressor of activated egl-4 protein 2)
- fkh-4 (Forkhead box protein fkh-4)
- nfyb-1 (Nuclear transcription factor Y subunit nfyb-1)
- lin-26 (Transcription factor lin-26)
- ceh-41 (Homeobox domain-containing protein)
- tbx-9 (T-box transcription factor tbx-9)
- eef-1A.1 (Elongation factor 1-alpha)
- T22C8.3 (C2H2-type domain-containing protein)
- ama-1 (DNA-directed RNA polymerase II subunit RPB1)
- nhr-67 (Nuclear hormone receptor family member nhr-67)
- hlh-16 (BHLH domain-containing protein)
- sma-9 (Transcription factor sma-9)
- ceh-32 (Homeobox protein ceh-32)
- nhr-69 (Nuclear hormone receptor family member nhr-69)
- ceh-6 (Homeobox protein ceh-6)
- eor-1 (C2H2-type domain-containing protein;Zinc finger protein)
- lin-11 (Protein lin-11)
- tbx-8 (T-box transcription factor tbx-8)
- nhr-23 (Nuclear hormone receptor family member nhr-23)
- swsn-7 (ARID domain-containing protein;SWI/SNF chromatin remodeling complex subunit swsn-7)
- cdc-5L (Cell division cycle 5-like protein)
- ceh-21 (Homeobox protein ceh-21)
- ceh-36 (Homeobox protein ceh-36)
- lin-32 (Protein lin-32)
- cep-1 (Transcription factor cep-1)
- tps-2 (Alpha,alpha-trehalose-phosphate synthase;Trehalose-6-phosphate phosphatase C-terminal domain-containing protein)
- attf-4 (AT hook-containing protein attf-4)
- nhr-171 (Nuclear receptor domain-containing protein)
- alr-1 (Homeobox ARX homolog alr-1)
- dhhc-10 (Palmitoyltransferase)
- ceh-16 (Homeobox protein engrailed-like ceh-16)
- nhr-68 (NR LBD domain-containing protein;Nuclear hormone receptor family member nhr-68)
- mir-57 (ncRNA)
- pbrm-1 (Bromo domain-containing protein;HMG box domain-containing protein)
- nhr-25 (Nuclear hormone receptor family member nhr-25)
- mnm-2 (Zinc finger protein mnm-2)
- tbx-35 (T-box transcription factor tbx-35)
- R144.3 (C2H2-type domain-containing protein)
- glp-1 (glp-1/Notch intracellular domain)
- rad-54.L2 (Helicase ARIP4;Helicase ATP-binding domain-containing protein)
- cnd-1 (Neurogenic differentiation factor 1)
- madf-10 (MADF domain-containing protein)
- hlh-3 (Helix-loop-helix protein 3)
- zip-8 (bZIP transcription factor 8)
- die-1 (C2H2-type domain-containing protein)
- egl-5 (Homeobox protein egl-5)
- egl-27 (Egg-laying defective protein 27;GATA-type domain-containing protein)
- pgp-3 (Multidrug resistance protein pgp-3)
- F21D5.9 (C2H2-type domain-containing protein)
- tbx-11 (Putative T-box protein 11)
- B0310.2 (C2H2-type domain-containing protein;Putative zinc finger protein B0310.2)
- moe-3 (CCCH-type zinc finger protein moe-3)
- pha-4 (Defective pharyngeal development protein 4)
- nhr-49 (NR LBD domain-containing protein;Nuclear hormone receptor family member nhr-49)
- pros-1 (Homeobox protein prospero homolog 1)
- C25D7.10 (TPT domain-containing protein)
- elt-1 (GATA-type domain-containing protein;Transcription factor elt-1)
- sdz-28 (BTB domain-containing protein)
- C50F7.5 (Basic proline-rich protein)
- mab-5 (Homeobox protein mab-5)
- elt-6 (Transcription factor elt-6)
- mep-1 (MOG interacting and ectopic P-granules protein 1)
- lsy-27 (Zinc finger protein lsy-27)
- vab-7 (Homeobox protein vab-7)
- ges-1 (Gut esterase 1)
- dsl-1 (Delta-like protein dsl-1)
